Gene list: Tumor-Associated Vasculature
Species: Homo sapiens
Database: Harmonizome dataset DisGeNET Gene-Disease Associations
Link: https://www.disgenet.org/browser/0/1/0/C1519666
Set type: disease
Association: gene-disease associations curated from genetic association studies
Measurement: genetic association by data aggregation from genome-wide association and other genetic association studies

Genes (83):
- ACKR3 (atypical chemokine receptor 3)
- ACTB (actin beta)
- AGT (angiotensinogen)
- AIM2 (absent in melanoma 2)
- AIMP1 (aminoacyl tRNA synthetase complex interacting multifunctional protein 1)
- ALCAM (activated leukocyte cell adhesion molecule)
- ANPEP (alanyl aminopeptidase, membrane)
- ANTXR1 (ANTXR cell adhesion molecule 1)
- AQP1 (aquaporin 1 (Colton blood group))
- ARC (activity regulated cytoskeleton associated protein)
- ATF3 (activating transcription factor 3)
- CCN1 (cellular communication network factor 1)
- CD248 (CD248 molecule)
- CD276 (CD276 molecule)
- CD2AP (CD2 associated protein)
- CD34 (CD34 molecule)
- COL18A1 (collagen type XVIII alpha 1 chain)
- CRISP2 (cysteine rich secretory protein 2)
- CXCL12 (C-X-C motif chemokine ligand 12)
- CXCL16 (C-X-C motif chemokine ligand 16)
- CYLD (CYLD lysine 63 deubiquitinase)
- DFFB (DNA fragmentation factor subunit beta)
- EFNB2 (ephrin B2)
- EGF (epidermal growth factor)
- EGFR (epidermal growth factor receptor)
- EML2 (EMAP like 2)
- EML5 (EMAP like 5)
- ENG (endoglin)
- EPHB4 (EPH receptor B4)
- ERBB2 (erb-b2 receptor tyrosine kinase 2)
- ETV2 (ETS variant transcription factor 2)
- F3 (coagulation factor III, tissue factor)
- FGF13 (fibroblast growth factor 13)
- FGF2 (fibroblast growth factor 2)
- FLI1 (Fli-1 proto-oncogene, ETS transcription factor)
- FN1 (fibronectin 1)
- FNDC1 (fibronectin type III domain containing 1)
- FOLH1 (folate hydrolase 1)
- FPR2 (formyl peptide receptor 2)
- HDGF (heparin binding growth factor)
- HSPA5 (heat shock protein family A (Hsp70) member 5)
- IGF1 (insulin like growth factor 1)
- IL10 (interleukin 10)
- IL13 (interleukin 13)
- IL2 (interleukin 2)
- IL6 (interleukin 6)
- IL6R (interleukin 6 receptor)
- IL6ST (interleukin 6 cytokine family signal transducer)
- ITGA5 (integrin subunit alpha 5)
- ITGAV (integrin subunit alpha V)
- ITGB3 (integrin subunit beta 3)
- KDR (kinase insert domain receptor)
- KLRB1 (killer cell lectin like receptor B1)
- KNG1 (kininogen 1)
- LRPPRC (leucine rich pentatricopeptide repeat containing)
- MAP3K7 (mitogen-activated protein kinase kinase kinase 7)
- MCAM (melanoma cell adhesion molecule)
- MINDY4 (MINDY lysine 48 deubiquitinase 4)
- NGF (nerve growth factor)
- NR2C2 (nuclear receptor subfamily 2 group C member 2)
- PAEP (progestagen associated endometrial protein)
- PDGFRB (platelet derived growth factor receptor beta)
- PECAM1 (platelet and endothelial cell adhesion molecule 1)
- PLAU (plasminogen activator, urokinase)
- PLG (plasminogen)
- PRSS55 (serine protease 55)
- RAB37 (RAB37, member RAS oncogene family)
- RALBP1 (ralA binding protein 1)
- RASGRF1 (Ras protein specific guanine nucleotide releasing factor 1)
- RIPK1 (receptor interacting serine/threonine kinase 1)
- SERPINC1 (serpin family C member 1)
- SERPINF1 (serpin family F member 1)
- SOS1 (SOS Ras/Rac guanine nucleotide exchange factor 1)
- SPZ1 (spermatogenic leucine zipper 1)
- TACR3 (tachykinin receptor 3)
- THBS1 (thrombospondin 1)
- TNC (tenascin C)
- TNF (tumor necrosis factor)
- TRIM27 (tripartite motif containing 27)
- UQCRFS1 (ubiquinol-cytochrome c reductase, Rieske iron-sulfur polypeptide 1)
- VAV3 (vav guanine nucleotide exchange factor 3)
- VEGFA (vascular endothelial growth factor A)
- VIM (vimentin)
